Organism: Homo sapiens
Source: Harmonizome dataset GO Cellular Component Annotations 2025
Set type: cellular component
Association: gene-cellular component associations from curated gene annotations
Measurement: association by literature curation

Genes (7):
FLOT2, SORBS1, CBL, FZR1, CORO1C, FLOT1, SLC6A3

Gene set: flotillin complex
A protein complex that contains flotillin-1 and flotillin-2, and may contain associated proteins. Flotillins associate into membrane microdomains resembling caveolae. (Gene Ontology, GO_0016600)
Link: http://amigo.geneontology.org/amigo/term/GO:0016600
